Organism: Homo sapiens
Source: Harmonizome dataset Allen Brain Atlas Adult Human Brain Tissue Gene Expression Profiles
Set type: tissue
Association: gene-tissue associations by differential expression of gene across tissues
Measurement: gene expression by microarray

High expression (1079):
KRTDAP, PLEK, RGS9, RIC8B, TDRD12, DACH1, PASK, OBSCN-AS1, MAPKAP1, KREMEN1, RPS6KA5, ANKRD20A11P, NQO1, ENTPD3, PDE10A, SFN, LINGO3, IVNS1ABP, C6orf141, TRIML2, ADRA2C, C22orf31, RASGRP2, GPAT2, ADORA2A,
SYNDIG1L, ACTR3C, LRPAP1, LOC283701, WFDC2, EML1, BATF, MAP3K14, PCNT, METTL8, NRN1L, RASD2, TECTA, STRIP2, DGKB, METTL9, LRRC10B, ACR, PPP1R1B, YPEL1, PDZD2, TOMM70, TMEM45A, FBXO46, GALNT1,
TEX15, LINC00319, BCR, TBC1D10C, PTPN7, SLMAP, LINC01551, PPP1R1A, LPL, DRD1, KCNAB1, MZT1, FNBP1L, CARNMT1, ME3, ALG8, MXRA7, PMEPA1, CCDC88C, ADAMTS3, ZWILCH, PTPN5, MIEN1, PCP4L1, DKK3,
GNG7, RYR3, PRB1, WNT6, ACRV1, KPRP, CHST15, RPF1, ULK1, MAPK4, RBM20, BBS2, GPR88, ZNF93, INPP5A, PDE1B, UPB1, RAD54L, DACT2, CORT, HTR4, ONECUT2, DBF4, ANO3, FZD2,
LINC00239, ZNF732, ATP2B1, NOB1, ADCY5, CORO7, ANKRD34B, PDPK1, SNN, SIK3, GPR155, HACD2, KCNH4, PNLDC1, PLBD1, RGS14, DDIT4L, CDIN1, NDUFAF8, WNT16, SLK, CA12, OSBPL8, SCN4B, PPP1CA,
GPR6, KHDC1L, PDE7B, GTF2H5, SLC9A7, MERTK, B3GNT2, SSBP4, KLB, GNAL, DLX6, TYR, RGS7BP, TPBG, BMP6, PGAP6, CDR2, ARPP21, RIPPLY3, TMEM44, NR1I3, PRR19, ST8SIA3, FOXP1, DGKI,
UBE3D, ONECUT3, BSPRY, NDUFS3, EYA1, ADAM12, TESC, OAF, SOWAHA, DIAPH1, RAPGEF1, MN1, SH3RF2, DGAT2, DCLK3, KCNJ1, COCH, OPN4, ANGEL2, NT5C3B, GPR52, CEP126, CFAP96, ENDOU, CCDC196,
TK1, SBSN, IL17RA, HS3ST5, GABPA, FHDC1, PRB2, TAC1, MEIS2, FAM168B, ANKRD37, RARB, FLRT1, FAM95C, TMEM120B, CCDC150, SLC25A23, PPP1R7, ARAP2, KCTD17, CAP1, SLC25A37, PDE8B, PPP3CA, JCAD,
CYRIB, SLC32A1, NPY5R, LOC400684, FBXL21P, FLACC1, STRN, GUCY1A1, CCDC39, PHLDB3, SFTA1P, FOXO1, CHMP3, HEY1, RLBP1, LOC729683, PWWP2B, ANKRD20A9P, HSPBP1, CREM, LRRC43, G2E3, ARPP19, CDH11, ZNF615,
ADCY3, FBLN1, FAT3, ECPAS, OTOF, SLC30A4, PLA2G10, ZNF516, LOC389834, KCNIP2, VLDLR-AS1, PPP1R9A, CNMD, ADISSP, ANKRD20A8P, MACROD2, TLNRD1, GLI3, CACNA2D4, TTC12, DDX54, KCNJ5-AS1, ADAMTS19, PENK, ICMT,
AGFG2, FAM78A, ARMH1, METRN, DNAH2, YARS1, DRD2, RACGAP1, APOC2, KLF5, BBOF1, ZNF432, INTS7, NSG2, MMD2, CD8A, MLF1, ASAP2, ANKRD20A3P, PPIL6, DIAPH2, RRP1B, SIPA1L1, TMEM158, FBXL16,
NCDN, RYR2, IFT43, LRRC37A6P, ANKRD20A5P, BAIAP2, EEIG1, MINDY4, TMEM272, PRDM16-DT, PRELP, KIF24, CCDC78, RAP1GAP, LOC399815, AQP4-AS1, UCHL3, GINS3, MPST, MAN2B2, DNAI1, ATP13A3, OTUD4, SRGAP1, NPAS4,
CORO2B, TMEM131L, ACTN1, IGFBPL1, NBPF22P, ERICH4, ARHGEF17, ASIC1, DGKH, S100PBP, RGS20, FAM133B, FBXO3, KL, NIPAL1, LOC643923, FAM171A1, CXCL1, LPIN2, RSPH1, GUCY1A2, TRIQK, TAS2R1, MRPL35, SORBS1,
MBD2, PCP4, MYB, PTGIS, ITGAE, NETO2, CFTR, DENND1B, FLJ44635, ROBO2, SEM1, KCNK2, VLDLR, DENND1C, TNIK, ECD, NOS1, USP2, TRERF1, DAW1, CD52, PARP11, PPP2R2A, GP1BB, NPPB,
GPR158, DPY19L3, CCN1, LOC100289058, EDEM1, SCARB1, RNF5P1, ACVR1C, LTB4R, PTPN11, CAVIN4, ST6GALNAC2, DIO3OS, PHACTR1, SMOC2, PDYN, TLE4, LOC440084, TBX15, C10orf67, PPP1R16B, B3GALT5-AS1, CNR1, NIN, PLB1,
TRIM71, ZMAT2, BATF3, CMPK2, MSH3, RCN1, TPT1P9, UBR7, SPAG8, SPATA1, CCDC47, ABLIM2, SACK1D, DUSP23, ANKRD20A13P, IGF2BP3, EEF1A1P9, BCL11B, EFHC1, IER3, COL1A1, ANKRD13A, CHEK2, RPS27, KLHL13,
ACTN2, ZC3HAV1L, FAM162A, TPD52L1, PACS1, S100Z, PIK3R4, PDGFRL, MOB3B, DDO, PATE2, SERTAD4, RAB40B, IKBIP, CFAP70, AMZ2, PARS2, SPMIP6, NCEH1, DNAH6, ANKRD45, HEXB, LDLRAD4, EGR2, SYTL5,
ZNF710, NUCB2, SMPD3, USP25, SMAD7, MTHFD1, DHRS4, WNT2B, DMKN, RGS2, GABRA4, TPT1P4, ZNF467, CACNA1H, WWP1, NUDT1, WNT10A, CFAP184, ACTN3, EFR3B, HTR1D, POU3F1, SNTA1, CYP1B1-AS1, NFATC2,
FTCD, WWC1, TRMT61A, SAXO4, TBC1D8B, CYP46A1, CLDN12, GNG5, HPCA, TMEM143, SPEF2, SLC34A1, YJEFN3, RDH10, SH3YL1, MARCHF10, ALPK1, SUN3, MSH2, PTPDC1, FER1L4, ZSWIM6, VIM, LAMP5, CDC40,
DOCK4, LRRC56, SMARCD1, CFAP69, WDR17, GRM3, RTTN, SDCBP, VSIG1, SIRAL1, ZNF473CR, DNMT3A, GAD2, ZSCAN5A, FRA10AC1, OMD, PNMT, APOC1, GSTM2, FAS, CFAP73, TANK, STOM, LIMD2, HYDIN,
ZNF469, RHPN1-AS1, PEAK1, RUNX1-IT1, SIRT3, TMEM94, ZC3H12C, KCTD1, ALKBH8, TCTN1, ZSCAN5B, SLC38A6, H1-9P, TMEM67, SMAD3, SPATA13, LYAR, CFAP107, EEF1A1P24, SLC9A1, ADGRV1, CTXN1, CALCOCO1, ZNF385B, DRC11,
SH2D5, NCAPG2, ALDH2, NCAN, CFAP68, CDO1, ADK, ZNF682, LRP3, TCAF1, LRP12, CFAP210, CD58, ROCK2, PCDH10, ABHD12B, BRI3, GAS2L2, LRRTM3, RERG, CFAP43, C5, SAT1, DCX, GPR139,
STK31, LDAH, MLLT3, ALDH3A2, WIPF3, RASL10B, GPR63, ARMC2, C2CD2L, FZD4, PNO1, CD302, TDRP, CHP2, NPTN, EPHA7, TEF, IGSF5, ANKRD26, TBC1D26, ANKS1B, CNTNAP3P2, CNNM1, TMEM50A, TRAF5,
PELI1, PSMA3-AS1, ABCC9, RPS6KA2, LRRC39, MAN1A1, DOCK7, LINC02249, ANGPT2, JAKMIP1, MORN2, SNX27, TBL1Y, PRR23B, DOCK11, TANC2, EQTN, NEB, ZFP69, PPP2R2B, POLR3B, ELMOD1, DRC3, TRIM51G, DLC1,
CACNG1, LAMB2, SOX1, GDF15, CLVS1, MORN5, ST3GAL5, DBP, HEMK1, DUSP8, VWDE, ZNF106, SIX3, HTR3A, GVINP1, RNF32-DT, NR4A1, MECOM, LRATD2, RPS20, GSTM5, TOGARAM1, EGR4, GPR149, HRH2,
SLC4A3, PTBP3, LTBP1, LRRN1, INF2, CYP4F35P, MAT1A, IMPA2, WIF1, ICMT-DT, CDH6, FTL, LARGE2, KIRREL2, ATG16L1, SPEG, RANGRF, SNRPA, FOLR1, TLE1, MTFR1L, DYNLRB2, C8orf48, ITGB2, SOX9,
SLC2A4, INHBA, DNAH12, GSTM2P1, KLF8, DLX5, LINC00342, CFAP53, RUNX1, ZC2HC1C, ARPC3, MRC2, EDN1, LOC100129781, ERBB4, PRKAG2, ADCY9, DCC, TP53BP2, RPGRIP1L, SPRY1, RNF150, FBLN5, GML, LCA5L,
NPHS1, ZBTB24, TMEM231, C6orf118, WARS2, CASP9, KLHL2, RPLP1, CABLES1, MGC45800, FRAT2, CHMP1B, OBSCN, MTCH2, CDHR1, FAR2, PRMT8, VN1R2, H2BC12, EIF4E3, SGK3, CYP1B1, PRKCD, TRMT13, COA6,
WDHD1, NEXN, F11R, PRKCH, PTPRN2, MYLK3, KCNA4, DBN1, CD163, GGTA1P, ABHD17C, NSA2, SGIP1, LINC00632, ZMYND10, ODAD4, CACNA2D3, UBQLN4, USP37, ARL13B, LOC100289026, UCP2, SETD3, FRZB, SYMPK,
VAV1, PLPPR1, GRAMD2A, OGG1, TRIM49, TTC21A, MPPED2, WDR86-AS1, WNT8A, LRTM2, IGFBP7, IGSF11, SLC6A12, DRC10, ALB, RNF7, SH3BGR, INSYN2A, LOC100131532, KLF15, STING1, CPNE5, MPRIP, TMCO4, MTND4P12,
CNFN, SYNPR, RESP18, SACS, CWC27, DCTN1-AS1, SEC14L1, BCL2L10, CAPS, ABHD1, SELENBP1, FRS2, KLHL25, NEDD4L, ACTR3BP2, TMPRSS5, PLK2, WBP1, TNNC2, PIANP, CRABP2, CENPO, MGAT4A, RSAD2, RXRG,
TAL2, NPHP1, COL25A1, LOXHD1, MYO9A, HELB, GPX8, ASPHD1, CFAP251, TRMT10A, ZMYM6, RBM12B-AS1, ZNF883, FAR2P1, CROCCP3, HABP4, TEKT5, KTN1-AS1, RFT1, RUNDC1, SEZ6, PLEKHA5, TMEM254, LMO7, CENPK,
TBL1X, TMEM260, RIDA, PRKD1, GSKIP, NEK10, PLGRKT, ITGAV, ATP11C, CDK17, SLCO1C1, ACOX2, GSG1L, ECI2, IDNK, PREX2, ACTR3B, CTTNBP2, MDH1B, RBFOX1, PYROXD2, CRELD2, GRIK4, MYO10, CFAP276,
CCDC40, CDH1, CCNO, PMM2, HHIPL1, LRRC36, CALHM6, HES4, PRKCB, CISD3, STIM1, ZBTB47, AMBN, PTGDR, TNFSF13, TENT2, PFKFB2, PCMTD2, DAP, KLHL15, DNAAF11, CHRDL1, SCIN, HRH3, ABCD1,
PIGB, DENND11, LOC344593, DYDC2, B3GLCT, CCDC8, NFKBIA, SLC25A35, TRIB1, OVCH1, NNAT, RAD54B, SLC35D1, KIAA0753, FMO3, GPC5, POTEI, EMX2OS, FANK1, EPB41L2, JUNB, CFH, SYS1, LINC00158, CETN4P,
TERT, SLITRK6, DTWD1, HMGB2, TMOD3, TMEM91, TCF3, ANTXR1, AUTS2, DCPH1, THADA, CHST11, RPA4, SLC68A1, CEBPB, DECR1, MARVELD1, CDK7, TDRD9, LRRC7, TDRD5, LOC646999, LRP4, ODAD3, NIFK,
PTGR2, FRK, HERC3, ERLIN1, ETNPPL, FRRS1L, DCK, FBH1, ZFP69B, RRP7A, HACE1, BORA, FYRD1, NADK, LRRC34, TRAIP, GSTM3, MCOLN3, NXF5, TOMM34, ANKRD18A, GHRLOS, TRIM51EP, NAALAD2, APLF,
RBMS1, NPR1, SAXO2, MTMR12, UQCC5, ITGB1BP1, IDH2, ZXDA, UGT2B17, GADD45A, ANKRD19P, RNF44, PCNX1, MYCL, ANKRD20A7P, REXO1, RARRES2, DAPK1, IQGAP2, CENPS, CDK6, LOC100294033, LGI1, CCDC122, VSIG4,
TRIM66, EPCAM, RPS2P32, ANKRD20A12P, ZCRB1, NBEAL1, RSPH4A, CPT1C, CDKN2A, AASDHPPT, FLT4, NPY, POU2AF3, KDM3A, COL9A1, RPSAP15, TUSC3, CPLX2, NHP2, PPP1CB, KRT7, PLSCR5, ABCA1, SPRED1, OVGP1,
PPM1N, RGS8, SLC6A13, NTAN1, PRB4, IGFBP5, SLITRK2, RABL2B, CYP2C8, ZNF91, JPH1, CIART, IRAK1BP1, AMPD2, DSE, EGFR, GRB10, PANX3, F12, HTR2C, TXLNG, GAR1, SFTPD, PCDHB5, LRRIQ1,
CFAP58, ARL2, CYLD, RHOBTB3, LINC02693, POU3F3, RHOJ, LINC00479, ANO2, PABPC1L, AP1S3, RPS19, WDR27, LYVE1, TBC1D28, C5orf24, ASPHD2, CACNA1E, DNAH9, CDK19, RNF5, ITGB7, CCDC30, GIT1, CHEK2P2,
TCTN3, MRPL34, NENF, STMP1, CFAP44, EIF2D, IFNAR1, FBXO15, GCLC, SEC61B, NXF2, LRRK2, TPM2, FAM120A, HBB, CCDC7, MALAT1, ARMC9, LNP1, SLC1A2, CASTOR1, ARL5A, CRYBG3, PRDM16, KIF27,
FKBP1A, DGLUCY, MARK4, SDS, KCNG3, LRBA, DCDC1, CCDC14, TTN, FTCDNL1, BZW2, DNAI2, TTC22, GAS7, ANXA4, PBX2, DHRS3, DLX6-AS1, ESYT2, P2RY1, CMKLR2, FBLN2, ANXA1, ATOH8, PHKA1,
PROS1, TFCP2L1, ADAMTSL4, FAM204A

Low expression (518):
CLCN6, AIG1, PRELID3A, PGAP4, CKAP4, TOM1, AP1M1, TMIE, MYO16, CHP1, LOC100268168, PRKAR2A, GPSM1, TLE6, KPNA5, ACOT9, CDC42, TCERG1L, BICD1, CHST8, KCNJ6, ELAVL4, ALDH1L2, HDAC5, C1orf174,
RAD51C, SLC6A15, INAFM1, RAB14, IRS2, STRADA, GPR68, TTPAL, PODXL2, MAPK8, FBXO27, GOLGA7B, RPL13P5, SLC27A4, EAPP, CCDC184, SEZ6L, CORO1C, ACTR10, APOL2, KCNK3, CRACD, EIF6, STX12, CNTN1,
ADRA2A, SLC43A2, NAP1L3, AHNAK2, CA10, GALNT9, ASL, LSM11, RMC1, THAP8, USP27X, SMIM29, STAM, RHOF, RET, PDP2, TMEM108, STMN1, RUFY2, VCP, ANKRD34C, CISD2, IFITM10, PTPRU, SEC61A2,
CPEB1, ANTKMT, EEA1, YPEL4, ONECUT1, TMEM65, GNAI1, SYT13, USP5, TUBB7P, LINC01011, GFER, UBE2Z, CAMK2D, NGLY1, RANBP1, SNX30, VBP1, DLG5, MAST2, TRPC5, SNX8, TCEAL1, PSMD13, EPDR1,
TRIM27, DCUN1D5, DSTN, CIB2, PDE4D, RAB30, YWHAQ, BPGM, UBA1, MAST1, LIN52, TMEM267, C1QTNF12, PSMC1, BEAN1, GNAS, PRKACA, TUBA3D, PALM3, AQP11, MAP1LC3B, FDFT1, FRS3, LRRC75B, PRR3,
MAGED2, TMEM169, PITPNA, BBC3, MAGI3, RNF182, SHOC2, CDS2, AFF2, TCEAL7, CLMP, NAP1L5, PPM1E, CA13, TUBB3, TNFRSF21, SHISA6, ZNF544, AMPH, TRPV2, RNGTT, TIMM10B, VPS8, ELAVL2, CTNNBIP1,
CDADC1, VSNL1, SMPDL3A, MAP1LC3A, SH2D3C, EEIG2, RUSC1-AS1, EEF1E1, COPS5, KRT86, TP53I11, SEPTIN6, MCRIP1, FEN1, PGM2L1, SHANK1, CCDC158, RWDD2A, LRFN2, KLF11, PSMG1, CABLES2, SEPTIN9, TRIM3, EBPL,
KNDC1, ELOVL6, UBQLN1, RAB37, SPRY4, MRPL42, PTS, TMED3, PKIB, TLX2, TNR, OXR1, SRGAP3, TIRAP, RGS6, FNDC10, SIDT1, ANKRD46, RUSC1, PGBD2, RHOV, SC5D, MORF4L2, TRIB3, EFR3A,
WNT5A, CTH, SLX4, RDH11, ZNF660, TUBA1A, BTBD3, BCL9, CNTN6, TUBAP2, NFU1, ACYP1, FLT3, NOS1AP, ZDHHC21, PPP5C, TUBA1B, SPATS2L, IGDCC3, HAPLN4, TNPO3, GABBR2, SNX14, TBCC, HIVEP1,
BPNT2, C9orf72, RNF149, BLVRA, KCNK12, FITM2, CYP21A2, RTL8A, EFHD2, PYGB, TTC9C, SLC20A1, ZDHHC14, CCDC186, PPM1J, RBX1, SLX1A, LIMK1, SPMIP5, ATP1A3, KCNC4, HDAC9, GCAT, PRDM8, POFUT4,
TMX4, MYRIP, SSH1, PPP1R17, PDIA2, UBE2E2, CNRIP1, MAGIX, MORF4L1, PSMC2, CYP51A1, SNX16, MAP1LC3BP1, DPY30, FIBP, TGOLN2, LDLR, CHAC2, TUBB, PSMC1P9, CDK9, HSD17B11, GOSR2, TUBB4B, CCDC136,
NAGK, HSF2, LOC100130746, KRT83, ALS2CL, CEP63, TMSB15B, ACP2, ST7, MVK, PCED1A, GPR161, SEC62, SNX10, LOC100129492, CLASP2, LOC730101, MNMIP1, EIF4E1B, MAP1B, GNAI3, PIAS3, FCRLB, NALF1, RASGRF1,
SHMT2, CXXC5, FAHD1, SLC11A2, C2CD4D, AVEN, RTBDN, COL23A1, GRIN2D, MLLT11, FDPS, GPHRB, HACD1, SMIM14, CHPF2, PRDX2, NSFL1C, NAPB, SLC7A14, SLC25A36, SPIRE1, FAM241A, ARMC5, GRP, CHAC1,
UBE2Q2, CSTF2T, RNF168, GAN, INSIG1, POLR2C, PPIP5K2, TRIM2, NOL3, LOC344967, HECA, CAMK2G, GNG13, CIMIP2A, RARRES1, LINC00294, LINC00205, ABLIM3, FAM220A, TCEAL3, ATP8A2, CHD6, PKP3, TSPAN33, SORL1,
PCYOX1L, CELF6, L3MBTL1, C7orf25, TUBA4B, FLOT1, RANBP6, ACVR2A, SERINC3, BRF1, TUBA4A, XXYLT1, TMEM184B, HPCAL1, PLCXD3, TUBB2A, DPYSL2, GTF2H3, BLOC1S2, NRN1, TEN1, ST8SIA1, COMTD1, RNF19A, MRPS23,
NQO2, TRO, H4C3, EPS15L1, AGTPBP1, GOPC, BICDL2, RBM11, TRMT10C, KIF3A, MYG1, DYNC1LI1, GRIA4, APOO, TBK1, ESYT1, GRPEL2, TPST1, YIPF5, LGI2, UBE2F, TCEAL9, FAM241B, PSMA7, AKTIP,
MRPL21, ABTB3, CDC37, RAP1GAP2, SCX, KBTBD2, NANOS3, CADPS, UBFD1, CAMK2N2, LURAP1L, UBE2QL1, AP2M1, CACYBP, HDHD2, PRR13, KLF12, GNG2, RANBP17, PSMD11, METTL22, ARHGDIG, DENR, DHRS2, PDE1A,
PAIP2, FEM1B, GLI1, PPM1L, DIXDC1, PAFAH1B2, GOLM1, GTPBP10, CD6, IQSEC3, SCPEP1, ABCA5, MPP2, STRIP1, MTMR9, ZNF470, YWHAH, MEGF9, SNCB, PTPRS, MFSD6, CTHRC1, TRIM13, GUCA1B, IRAK1,
GFPT1, MAGEH1, SNCG, NECTIN1, LRSAM1, PRH2, MARCHF6, SNAP91, CLTA, HSPA8, MYC, ACAT2, INTS15, NDUFB11, CCNB1, C11orf68, PAFAH1B1, NOLC1, TRAK1, ZSCAN16, PITHD1, METTL15, NAB1, SLC35C1, MVD,
PRMT2, ADCY8, DAAM1, CHD5, ZNF821, RASIP1, NAP1L2, MKRN1, NCKIPSD, EXOC8, TUBA1C, ZNF681, ASS1, FMR1, GRAMD1A, TRAPPC3, CRBN, MTHFD1L, GSK3B, LOC100131471, MSANTD4, ITGA2B, C1orf74, GFM1, VDAC3,
PNMA6A, COMMD5, ARFGEF3, ATP6V1A, MCM2, LRFN1, MED4, RIOK3, RALGPS1, CFL1, ZNF219, MTMR4, PSMA4, KIF26B, LSM12, LNPK, PCNP, FUT1

Gene list: body of caudate nucleus, left
